GO0042104 positive regulation of activated t cell proliferation
Rattus norvegicus, miEAA, miRWalk GO mature

microRNAs (3):
rno-miR-320-3p rno-miR-206-3p rno-miR-1-3p
